Organism: Homo sapiens
Source: Harmonizome dataset Pathway Commons Protein-Protein Interactions
Set type: interacting protein
Association: protein-protein associations from low-throughput or high-throughput protein-protein interaction data
Measurement: association by data aggregation

Genes (178):
MAP3K11, MAP3K3, CSNK1D, NTRK1, PLK4, C2CD5, SPEG, ALDOA, RPS6KA3, EPHB2, MAPK1, SYK, PRKCB, CAMK2D, TTN, PIP4K2C, GFPT1, PRKAB2, PRKCA, CSNK2A1, TEC, ATP5F1B, MAPK6, ACOX3, DOK2,
CAD, FRYL, TUBA1B, SLK, LIMK2, CSK, AZI2, MAPK9, SACK1A, AP2M1, TANK, NQO2, PDE4A, ACVR2B, CDK1, FGFR1, ABL2, AP2B1, FYN, ARAF, TNK2, BRAF, GAK, PKN1, PRKCD,
G3BP1, ACVR1, HIPK1, PRKAB1, DCTPP1, RPS6KA1, TNFRSF14, ACTB, NCK2, PKN3, GSK3A, CDK13, ANP32A, HSP90AB1, SRC, AAK1, MARK3, HCK, CAMK2G, BRD4, NEK11, LSM14A, PDPK1, MNAT1, CDK12,
MAP2K2, AURKA, BTK, ANAPC7, PRKAA1, RPS6KA2, LIMK1, EIF2AK4, MARK4, BMPR1A, PTK2B, DCK, KIT, TMEM94, JAK2, CCNH, TMX1, SIK3, ATP5F1C, AFF4, BRD3, CDK9, TESK2, TBK1, CSNK1E,
ATAD3B, DYRK1A, EPHB4, SSB, CSNK1A1, GRAMD1A, PRKCQ, RIPK2, ULK3, CAMKK2, PDHA1, PTPN18, PAK4, COQ8A, MAP3K4, MAP4K5, WEE1, TAOK3, NEK9, AURKB, ALPK3, EIF2AK1, MAPK14, ACVR1B, GSK3B,
HNRNPU, SHC1, MAPK3, BMP2K, LYN, DDR1, ACTN4, MELK, CSNK2B, CSNK2A2, MLLT1, SEC16A, MARK1, CDK2, CSNK1G3, PTK2, CDK5, PRKD2, JAK1, ANAPC5, TYK2, TBKBP1, ATF2, ATP5F1A, ANXA2,
YES1, HRNR, PKMYT1, TNK1, SIK2, MARK2, ADCK1, SRRM2, AP2A1, MAP4K2, DOK1, CLK1, GAPVD1, PRKDC, STK16, ITGA4, EPHB1, FER, TNIK, EIF3J, TGFBR1, MAP3K2, CDK7, CAMK2B, ADK,
NLK, INPPL1, TAOK1

Gene set: ADAM28
ADAM metallopeptidase domain 28. This gene encodes a member of the ADAM (a disintegrin and metalloprotease domain) family. Members of this family are membrane-anchored proteins structurally related to snake venom disintegrins, and have been implicated in a variety of biological processes involving cell-cell and cell-matrix interactions, including fertilization, muscle development, and neurogenesis. The protein encoded by this gene is a lymphocyte-expressed ADAM protein. This gene is present in a gene cluster with other members of the ADAM family on chromosome 8. Alternative splicing results in multiple transcript variants. [provided by RefSeq, Jan 2015] (NCBI Entrez Gene Database, 10863)
Link: http://www.ncbi.nlm.nih.gov/gene/10863
